Set: AORTIC ROOT SIZE
Species: Homo sapiens
Database: Enrichr library GWAS Catalog 2025
Set type: genes mapped to variants associated with a trait
Resource: https://www.ebi.ac.uk/gwas

Genes (24):
ANO1, CACNA1C, CEP120, CFDP1, CRCP, FGGY, FHIT, GOSR2, GOT2, HMGA2, KCNRG, KCTD7, LOXL1, PALMD, PDE3A, PDYN, PPIC, RABGEF1, SGSM2, SIRPA, SMG6, SRR, TSR1, USP3
